Organism: Homo sapiens
Source: ChEA3 tissue library, urinary
Content: genes co-expressed with the factor in samples of this tissue

Co-expressed genes (300):
CLDN19 BBS1 CLCN5 SIM1 KBTBD11 ADAMTS15 CCDC198 CRB2 BCAM LGR4 SPATA13 FAM171A1 MST1L AIF1L SMTNL2 OPCML FREM1 TMEM72 PRKAB1 GPRC5B DOC2B RIMBP2 SCIN ADAMTS16 POU3F3
DNASE1 LRRN2 DNALI1 ZNF618 KIF12 EPB41L5 RAB36 TSPAN12 ITM2C IL17RD FRAS1 CXCL12 NEBL SNTB1 SPOCK2 FGFR2 TCF21 MTURN COL4A4 TMEM8B CLIC5 NPNT ZBED3 GBA2 SEMA6D
LAMA1 ZNRF3 FARP1 GPC3 SCUBE3 TRIB2 TFDP2 MST1 DACH1 UGT3A1 CTDSPL TSPAN9 NRIP2 PALM TSC22D1 ERBB4 DENND2A ATP6V0A4 EMX2 SNX29 WDR91 PRDM16 HNF1B PHLDB1 PNMA8A
LHFPL3 TMEM213 SALL1 MTFR1L PODXL TMX4 ARHGEF17 WT1 THSD7A SMO FZD1 BACE1 CCDC8 PTPRO DACT2 BSND RP11-366M4.14 DDN EMID1 C3orf18 ACACB NINL BCL2 PAX8 FZD4
ATP12A DOK6 OBSL1 TNS2 TFCP2L1 LRRTM1 CYS1 KLHL14 FAXDC2 CGNL1 DEPTOR MYEF2 CLDN10 CRY2 ST3GAL6 CDH16 KCNJ16 SH2B1 ELFN1 PRLR NPR1 HDAC6 ARHGAP24 TYRO3 PRKD1
VAV3 HIPK2 KLHL13 CFAP43 TRIL DCDC2 CLEC18A COL4A3 RCBTB2 PNMA3 GCGR NDRG2 ARSD CLEC18C RASSF9 CTDSP2 SETBP1 IRX1 NPHS2 PAPPA2 NEO1 TMEM52B APLNR ACSS1 IFT88
EPOR PALS1 RGL3 TMEM150C NDUFA5 RCAN2 ACAD10 ESRRG PACRG IRX2 ZNF467 ATXN7L3B FXYD6 TSPYL3 SLC25A23 DPY19L2 CADPS2 PLPPR1 NREP IFT122 UGT8 ACSS3 CASR NPHS1 EFHD1
ANGPT1 FGFR4 ANAPC16 SDC2 ITM2B CYFIP2 ZFTA MROH7-TTC4 ARMH4 RNF144A NELL1 GNG7 TMEM169 PLXNB1 SFXN2 KIRREL2 PHYHD1 GRB14 NDFIP1 CIRBP KCNC3 ACAA2 TSPYL4 ALDH1A2 HS6ST1
ID4 CPAMD8 PLA2G4F MAGEH1 MAP3K1 KCNJ1 PANK1 SHISA3 LMBRD1 EMX1 NHLRC4 ST6GAL1 SHROOM3 SLC5A8 GAL3ST3 NTRK2 PIGQ PLVAP DNAI7 CTTNBP2 MAGED2 STON1 RHBG LGI2 RRAGD
PCDHB5 PARD3B NR2F2 KLC4 SLC2A11 ACP3 GOLM1 TBC1D16 EPHX2 GLG1 PTPRG AFAP1L2 BDH2 EVC LRRC75B IVD AP2A2 STAC2 PRR35 TBC1D24 HOXD3 CALCOCO1 MST1P2 PRKN OR2C1
NOX3 AMT HIP1R USP51 MOXD1 CLEC18B TMED4 MTMR10 BICDL1 COL18A1 KNG1 ITGA9 TNS3 CFAP91 SUOX TBC1D1 SYNDIG1 RAP1GAP ZSCAN18 DPP4 CAPN6 SLC16A12 KCNH3 AF186192.5 GLIS2
CLCNKB HEPH CXXC5 NHERF2 BBS2 TMEM80 WDR13 AC009336.19 HOXD8 SLC9A3 MAGEE2 GUCY1B1 UMOD EMC10 COBL MFSD6L SGK2 IMPA2 SOST ADD3 PDE6B ZNF844 DRC3 RHOBTB1 ABCD4

Transcription factor: ARNT2 (aryl hydrocarbon receptor nuclear translocator 2)
